# homocysteine desulfhydrase activity

Organism: Xenopus tropicalis
Source: Gene Ontology annotations
Aspect: molecular function
Evidence codes: IEA electronic annotation

Catalysis of the reaction: L-homocysteine + H2O = 2-oxobutanoate + hydrogen sulfide + NH4+ + H+.

Genes annotated directly (1):
- cth (cystathionine gamma-lyase): enables, IEA

Identifier: GO:0047982
Parent terms: is a carbon-sulfur lyase activity
